cherubism 1
Mus musculus, Alliance of Genome Resources disease annotations

A cherubism that has material basis in heterozygous mutation in the SH3BP2 gene on chromosome 4p16.3.

Identifier: DOID:1856
Synonyms: CRBM; SH3BP2-RELATED DISORDER
Parent terms: is a autosomal dominant disease; is a cherubism
Evidence codes: IEA electronic annotation; TAS traceable author statement

Associated genes (1):
- Sh3bp2 (SH3-domain binding protein 2): implicated, TAS (Sh3bp2<tm1.1Ics>) PMID:25705883; TAS (Sh3bp2<tm1Bjro>) PMID:17218256 | implicated via orthology, IEA based on SH3BP2 (Hsa)
